DNA translocase activity
Drosophila melanogaster, Gene Ontology annotations

Generation of movement along a single- or double-stranded DNA molecule, driven by ATP hydrolysis.

Identifier: GO:0015616
Parent terms: is a ATP-dependent activity, acting on DNA
Aspect: molecular function
Evidence codes: IBA biological aspect of ancestor; IDA direct assay

Genes annotated directly (2):
- okr (okra): enables, IBA
- XNP (XNP): enables, IDA PMID:20154359
